notochord posterior region
Danio rerio, FishEnrichr library Phenotype GeneRIF Predicted zscore

Set type: genes predicted for the term from their co-expression with genes already linked to it

Genes (76):
hoxd4a, anxa3a, notch3, col18a1a, znf503, ccnd1, fras1, cav3, sox2, igf2bp1, stac3, vangl2, gli1, pou3f2b, prdm12b, hoxc9a, greb1, mef2ca, gja2, frem3, sgca, col4a6, chrnd, myhz2, rapsn,
gatm, dbx1b, olig4, tnnt3a, dla, ajuba, bhlha9, and1, col1a1a, dld, her8a, smyhc1, smyd1a, znf703, ngs, sox11b, ccndx, actn3a, lfng, thbs4b, ascl1b, prtgb, fgf3, ptch2, nkx6-1,
id1, sox21a, mylpfa, tfap2c, neurog1, mybpc2b, atp1a2a, fgf4, smo, cdkn1ca, sp9, smyd1b, vwa2, tnnt2c, cfl1l, tbx16, fgfr1a, tnni2a.4, wnt11, sox11a, nkx6-2, col4a5, atoh1a, isl2a, frem2a,
tmod4
